lin-15B (Protein lin-15B) (part 2 of 2)
Caenorhabditis elegans, GTRD 18.06

Method: at least one ChIP-seq meta-cluster of the factor in the promoter, -1000 to +100 bp from the transcription start site

Bound genes, continued:
Y105E8B.15, T28D6.15, 21ur-14903, Y32G9A.13, Y46G5A.18, trxr-1, C14F5.11, bud-13, T20F10.2, Y37E3.22, C29E6.13, T12A7.2, piga-1, C15C7.12, 21ur-13014, F41B4.3, Y54F10AL.1, ppm-1.G, 21ur-12759, usp28, 21ur-7955, C01F6.14, W02H5.11, rps-23, grwd-1,
lrk-1, gpr-158, 21ur-12945, F22D6.8, 21ur-7009, nduc-2, mrps-7, F56C9.10, pas-6, mcm-10, C49H3.15, C24D10.4, rab-11.1, sym-4, pdr-1, adr-1, Y105C5A.1272, klp-18, T23G11.12, F52E10.8, VC5.2, rbm-3.1, sop-3, gtap-2, T15B7.15,
21ur-2888, nhr-68, ZK1290.22, swt-1, C48B6.10, ZK643.2, pap-1, F26E4.14, K04C2.8, T10B10.11, pcca-1, F48C1.6, ccch-3, rfp-1, K11H12.t1, ran-1, smy-3, hif-1, Y43F4B.10, F59A2.5, snpn-1, 21ur-5629, ubc-7, lex-1, D1037.1,
T14B4.8, ama-1, 21ur-6138, W09C5.1, Y38E10A.24, T16G1.9, akir-1, ech-2, rme-6, bli-4, F19B6.1, C18A11.13, col-2, C17D12.8, gex-4, snr-7, Y37A1B.332, K03B8.t1, 21ur-78, F01D5.14, ain-1, mir-4929, C38C6.9, csc-1, linc-91,
M02F4.t2, F40F9.15, C16D9.13, trm-1, W02F12.11, sas-5, ppfr-2, ZK829.7, W01D2.3, 21ur-14951, 21ur-14207, pmp-3, 21ur-6081, hel-1, metr-1, adk-1, C28G1.t1, srrt-1, mis-12, F14H8.8, use-1, rps-9, mdt-19, H13N06.10, daf-16,
smc-3, lgg-1, hpo-35, F22E5.13, dhfr-1, D1007.15, spin-4, 21ur-5528, Y71F9AR.2, F35F11.4, F52H2.5, vha-16, par-2, vhp-1, wdr-5.2, C56C10.14, uri-1, T19E7.29, F25H2.4, ipgm-1, chaf-2, swsn-6, F52H2.1, 21ur-9650, T21B4.t1,
cfim-2, nol-58, mob-4, nxf-1, daf-10, C33A12.4, F16A11.9, Y105E8B.7, tlf-1, K07C5.2, pdi-1, K08A8.4, rps-8, Y92H12BM.1, unc-16, dnj-23, fem-2, C54D10.10, 21ur-8837, sls-2.14, VW02B12L.2, adm-4, B0491.6, F45E4.15, F54C4.4,
F13H6.18, F02E9.5, pph-5, taf-8, F28C1.1, cox-10, twk-5, ncs-2, C01A2.4, R144.16, lin-45, usp-4, C06E4.4, W06D4.3, F12F6.13, azin-1, hil-7, mei-1, 21ur-12279, acs-1, picd-1, sdha-1, pat-6, rbm-42, ears-2,
W01D2.7, ndua-7, vps-50, 21ur-15216, F38E11.25, W10C8.14, Y71G12B.30, hsp-1, chup-1, F48G7.4, F08B6.1, mir-4932, C08D8.6, M117.3, zipt-9, rnp-2, F44E5.5, Y75B12B.16, ndub-8, ung-1, F38A5.2, T18D3.1, C30H6.9, F46E10.14, F54D5.9,
rgs-4, F33H2.3, Y22D7AL.10, gap-3, ubr-5, fbxa-153, rfc-2, sec-62, eif-2D, spk-1, tkt-1, C11D2.4, vdac-1, dcn-1, vps-15, F35F10.1, C07E3.15, wee-1.3, cnx-1, tag-325, C49H3.14, T19B4.9, F59E12.14, ymel-1, Y39G10AR.11,
ufbp-1, T08G5.3, F38E9.8, F41B5.1, kin-10, F46H5.2, Y44A6C.1, C32D5.11, acs-2, nsph-1.2, Y71G12B.13, F59C6.18, rrsr-1, pry-1, rpb-6, pqn-27, 21ur-9710, wdr-60, rsa-2, K08B12.6, nac-3, 21ur-7304, F08A8.9, mnk-1, hpo-29,
tin-9.2, dhhc-10, T22C8.3, lars-1, T04C10.8, K02D7.8, 21ur-11604, F56B3.3, Y37E3.29, F36H1.17, nol-56, tmed-1, T24H10.4, T09B9.4, tipn-1, pig-1, jun-1, B0361.13, C42D8.t1, ivph-3, C35D10.18, zyg-9, uev-1, alh-6, R11H6.5,
rpn-7, evl-14, cyn-7, Y17G7B.18, vps-60, aly-3, sqd-1, mpz-5, arx-7, F13C5.1, rpl-22, F10F2.12, C01G5.25, B0507.2, erfa-1, daf-18, ehbp-1, rpl-10L, F56F3.10, mpz-3, C03H5.5, F44E5.9, Y65A5A.25, B0205.12, ctnb-1,
Y47G6A.3, K04C2.9, wdr-48, gon-4, W03G11.t1, dnj-16, madf-2, zen-4, zfp-3, C52E4.8, Y54F10BM.13, C37A2.t1, xrep-4, mat-1, Y92H12BR.3, R07H5.13, knl-1, unc-26, C17H12.31, anmt-1, math-33, ccch-1, F47D12.9, cwc-15, alx-1,
hpo-9, sls-2.8, F07F6.2, spc-1, F10C1.t2, Y54G11A.2, F57B10.17, R06C1.8, emr-1, C05G5.7, B0250.19, his-41, mrpl-58, B0035.3, fbxa-76, cct-7, mett-10, 21ur-14312, 21ur-13177, rps-27, lron-10, riok-2, C15H11.11, dnc-1, cup-15,
nmad-1, W01D2.9, 21ur-4225, acdh-3, hrpf-2, maph-1.1, dpy-22, nra-2, col-111, F31F7.5, F25F2.1, K05C4.8, W09B6.4, Y75B12B.11, rnr-1, pqn-59, C24H11.t1, dlat-2, F09G2.14, hcp-4, fem-1, T01B7.5, ndus-8, Y50D7A.8, daf-15,
B0250.15, lsy-2, T01G1.6, pde-12, M01G5.1, Y54G9A.7, mrps-21, drp-1, vps-24, mrps-28, spat-3, T24A11.7, K07C5.13, Y39A1A.28, rad-8, met-1, unc-36, cdt-2, shc-1, figl-1, sut-2, F55A11.1, gsa-1, B0546.4, Y110A7A.23,
vha-1, Y15E3A.13, bre-4, acin-1, hasp-1, rbc-2, ZK512.4, C28A5.11, eif-3.J, F53F8.t1, nhx-5, 21ur-12198, rpn-1, ZK1236.5, Y22D7AL.6, T22F3.t2, F26H11.4, cpz-1, spcs-2, his-60, T13F2.2, ZK1098.3, Y54G2A.26, rps-18, eea-1,
skr-19, Y37A1B.333, 21ur-1982, C24H11.13, hmg-20, Y71A12B.18, alg-5, AH9.7, umps-1, ZK688.5, Y57A10A.14, M117.11, Y55F3BR.9, unc-45, sna-3, snx-3, F45E4.6, R02F2.7, ttb-1, 21ur-13616, C08F8.13, gclm-1, M163.19, Y38F2AL.10, pqbp-1.2,
Y38E10A.33, rplp-2.1, cdk-11.2, xpo-1, klp-13, nmtn-1, M01F1.4, sut-6, atad-3, snpc-1.2, tag-353, gpr-2, T09B4.t1, smc-5, zoo-1, K06H7.2, mys-4, btbd-10, snt-4, pfd-1, 21ur-14492, air-2, sws-1, Y48G1C.12, 21ur-3718,
nos-3, erfa-3, ZC8.6, Y57E12AL.1, pot-1, F53A2.9, tbcb-1, larp-5, ZK643.9, Y41C4A.24, npp-12, rps-25, srh-16, mrpl-18, nsf-1, T06C12.16, txbp-3, gex-3, W04D2.14, xpo-2, 21ur-2786, W03D8.2, C15C6.5, spgt-1, san-1,
let-754, Y73E7A.1, ceh-39, rpn-3, wdr-5.1, nhr-228, gtsf-1, C24A11.13, pcrg-1, smg-1, C30E1.9, ddx-15, cyn-12, cox-5A, ftt-2, T25G3.1, com-1, ZK970.11, C54D2.14, F53C11.5, mrpl-15, H06I04.3, hgap-1, 21ur-15210, eif-4A3,
rde-8, his-59, fic-1, Y38F2AL.8, 21ur-7809, swsn-2.2, ero-1, K05C4.7, eef-1B.1, C13G3.8, F01D5.12, 21ur-1581, linc-128, Y94H6A.10, dpf-3, T07D4.5, F52H2.t2, mrps-6, T28B11.1, exos-4.1, atx-2, F38H4.15, zipt-2.4, cki-2, lin-28,
mrps-16, epg-6, haps-1, fntb-1, T13H2.6, K07E3.1, maea-1, K07A1.10, Y37A1B.337, K07D4.2, col-117, T21B4.18, tdpt-1, nhr-47, 21ur-2599, sql-1, ssup-72, Y75B8A.31, R186.3, Y106G6E.7, R03G5.6, srpa-68, T05H10.1, K01A11.3, Y39B6A.5,
sac-2, F20D12.10, din-1, ZC412.15, sls-2.16, szy-20, F22F7.2, rbm-28, F25B4.4, F53H4.6, 21ur-7749, C49C3.6, C02F4.11, T06E8.4, rpn-13, Y73F8A.12, his-67, ltd-1, Y57G11B.t1, C26D10.3, Y94H6A.5, ZK1067.10, mir-55, Y39A1A.10, Y65A5A.t4,
C26E6.16, dcs-1, ndua-13, apc-2, F57F5.t1, bli-6, W04D2.7, exos-9, F11A10.5, cogc-8, C37C3.9, F22E12.9, F53C3.6, pals-27, madf-11, F11A10.6, glp-4, F02E9.3, mekk-3, hcf-1, ZK632.2, spds-1, erh-1, 21ur-932, evl-18,
slc-25A46, drh-3, srpr-2.1, suco-1, nape-2, Y94H6A.3, cogc-2, rpl-27A, mppa-1, T07F10.3, tmed-3, Y73B3A.23, Y35H6.3, pab-2, 21ur-1645, F44B9.8, T23F1.8, lin-66, smc-4, tac-1, ubq-2, T07A9.12, exo-1, rpl-7, sls-2.2,
R04D3.t3, F26G1.1, pde-2, W03C9.5, gfi-3, ubxn-2, dyn-1, puf-9, rpb-5, taf-11.1, F54A3.10, 21ur-13651, psf-1, W03F9.2, 21ur-941, C41D11.3, rps-12, 21ur-11826, T20D4.13, dnc-3, R03G8.4, Y106G6A.7, F28C1.12, Y4C6B.1, mes-6,
C51E3.12, C03H5.3, sax-1, T04A8.17, yju-2, uvs-1, F54C9.12, D1065.7, snf-6, phb-2, F58A3.6, fkb-2, C24G6.8, gmpr-1, R04F11.2, immt-1, kcmf-1, ZC412.t1, lin-46, zfr-1, F22D3.4, B0379.1, F32D8.5, nduf-9, R04E5.9,
rsp-1, Y43F8C.7, nefr-1, rfgp-2, efr-3, D1005.4, git-1, rpl-18A, baf-1, ccdc-12, sucl-2, adpr-1, Y53F4B.48, nduf-7, C30C11.14, chst-1, tag-52, larp-1, eef-1B.2, T26C11.t1, F54C9.7, F14B4.t1, str-253, emb-27, pisy-1,
pir-1, epc-1, epn-1, F36A2.9, F52C9.t1, vps-32.1, uba-5, rga-1, vps-36, mtr-4, W01C8.5, B0041.9, arv-1, ergi-3, polh-1, egl-30, num-1, 21ur-14295, Y73B3A.21, 21ur-11734, F21F12.2, scav-3, pqn-39, lin-25, ndub-7,
ecps-1, Y62E10A.20, hrpu-2, erm-1, T19E7.26, pbs-7, cids-1, dus-2, C02B4.13, C16D9.11, fbxa-61, tram-1, C53D5.5, ubh-4, Y37F4.7, akap-17A, cert-1, his-37, C09E7.7, sls-2.13, T08B2.t1, Y7A9D.62, F55A3.7, cap-2, pck-2,
txt-19, wdr-5.3, scly-1, atp-4, ego-2, mir-58.1, spig-18, sir-2.2, mics-1, rab-39, sna-1, K08F11.6, Y97E10AR.1, ogt-1, 21ur-9015, C34C12.12, T04C4.3, ran-4, slc-30A9, T28D6.13, E04F6.6, cisd-3.2, C53B7.8, R01H5.t1, cyp-25A4,
Y76B12C.4, C27C12.4, mrps-10, W03G1.5, Y55F3BR.11, Y37E11B.16, bra-1, idhg-1, C55A6.1, C18D4.6, zip-1, abhd-11.2, dcr-1, F52C9.10, trm-2A, hsp-16.2, 21ur-8961, sls-2.9, C05D2.16, mre-11, B0464.6, Y41E3.459, vps-33.1, F38E11.9, mrg-1,
H41C03.3, F20D1.13, cchl-1, C27H5.9, C43G2.26, riok-1, mgrn-1, cdc-14, F01G4.4, K08F4.3, hsb-1, F53E10.6, ifet-1, ctf-4, K02A11.9, mrps-17, clsp-1, Y76B12C.6, linc-50, mrp-5, K02A4.9, nhr-50, mdt-18, gad-1, W01H2.11,
H01A20.4, Y51H4A.939, let-391, cdk-2, T27F7.8, rpl-41.2, 21ur-14806, ncbp-1, ins-39, Y92H12BR.7, C33B4.4, edc-4, chd-7, rpc-1, Y67D8A.6, atg-3, maph-1.3, eif-6, sri-5, R151.12, pkhm-2, F58F12.1, F54D8.7, rft-2, rfc-1,
21ur-1815, alg-2, snrp-27, sgt-1, 21ur-9601, T02E1.9, R06C1.4, rsp-8, mir-8209, timm-23, tin-13, zfp-1, ire-1, fld-1, W04A8.1, 21ur-13202, Y46G5A.40, C27F2.10, W08E3.4, K11C4.6, cct-4, isy-1, ubxn-3, rif-1.1, T24B8.7,
T26A8.6, R53.4, F58G1.2, akt-2, T10E9.2, Y57A10A.40, K10C3.10, cup-14, T27F2.6, vps-45, K07E8.13, cdf-1, Y22F5A.8, pgal-1, W04C9.2, pop-1, rpl-34, cpi-2, rpl-32, C09H10.13, mdt-8, bltp-3B, ttc-37, F36H1.13, mir-353,
rpl-24, tag-267, Y24D9A.6, K02F2.5, Y49F6B.2, acs-4, F10G7.10, hxk-3, ZK632.10, C05D2.13, hpr-9, T19B4.8, klp-19, F35H8.t1, pbs-6, bckd-1A, capg-2, F32B6.14, cyp-33C4, 21ur-13550, F53F4.12, lst-6, 21ur-15445, W05H7.1, ldh-1,
taap-1, K02G10.14, F29C4.t1, fau-1, dph-2, mif-1, str-12, F54C9.14, Y54G2A.40, tsfm-1, Y55D9A.2, M04B2.10, arrd-21, hcp-3, lep-2, pph-4.2, F07H5.5, M01E5.3, Y71H2B.8, tag-335, dpy-27, W04B5.5, 21ur-13444, W02D9.2, R12E2.17,
pir-2, C35D10.5, kle-2, isp-1, F35A5.8, K02F3.2, K07A1.t1, ntl-2.1, cdc-6, unc-14, erp-44.1, Y106G6H.16, sas-6, myrf-1, Y55B1AR.2, sld-2, col-8, F10G7.9, cyb-3, cids-2, 21ur-7330, npp-15, gpa-9, bub-1, 21ur-409,
lin-53, snf-10, C34F11.17, atg-18, rpt-2, F01D4.5, Y34B4A.2, Y37E11AL.3, aspm-1, 21ur-6137, ubxn-6, haf-6, B0336.14, R107.5, aptf-2, sls-2.15, tim-1, rde-12, nath-10, ubxn-1, F43C11.14, txdc-9, tcer-1, T10B10.4, F37C4.5,
F35H12.1, srpr-2.2, Y18D10A.4, Y43F8C.3, ZK899.9, F18C5.t1, smgl-1, brc-1, rad-51, nduf-6, mam-2, C52E4.14, rrf-2, cul-4, dcaf-13, prdh-1, cal-4, nrde-4, F28C6.11, T28D6.10, plp-1, spat-2, B0464.9, lias-1, Y22F5A.11,
pas-3, C30F12.2, pro-3, jtr-1, tag-65, ech-4, D1005.10, C53B4.3, mib-1, 21ur-12485, let-858, npp-16, C56C10.15, hrpf-1, cec-5, nep-26, gpap-1, unc-62, spt-5, tbc-14, C16C2.7, nhr-97, F22D3.7, hsp-3, kel-1,
ekl-4, madd-3, his-32, sup-6, 21ur-11151, cdt-1, Y39B6A.37, pgk-1, rsl-24D1, T21B4.19, W10C8.8, wbp-4, arrd-18, psme-4, chaf-1, ZK643.5, C49A9.10, K02A4.4, F31F7.6, nprt-1, mans-1, rnh-2, R151.1, rha-2, cel-1,
ZC477.3, C55A6.10, Y62F5A.12, abl-1, pek-1, cdk-1, eaf-1, dhs-2, Y39B6A.13, F59A6.11, F41H10.4, gcsh-2, C02D5.2, W04B5.3, pash-1, F25E5.8, rpl-29, ubc-12, slc-30A5, dao-5, ucr-1, F18A11.3, pign-1, linc-18, pole-1,
ima-2, nstp-10, xpo-3, ngat-1, B0041.8, C14F11.15, pqn-87, sqv-3, uncp-18, cogc-6, T24B8.3, 21ur-8646, dnj-19, pms-2, zwl-1, linc-73, mag-1, C46F11.4, rpl-12, rsr-1, rps-19, Y57A10A.13, set-3, C36A4.4, taf-12,
pgm-3, F16B12.6, cyn-8, atp-2, R12C12.6, unc-37, ccf-1, K02D10.8, spd-5, F40F4.7, C28A5.12, aldo-2, trpp-10, cdc-48.1, F12F6.11, kgb-1, mif-3, C27C12.1, sel-5, T24H10.11, rsp-3, dcap-1, R05F9.14, gut-2, tin-9.1,
F40F8.11, bath-25, F59A3.14, Y45G5AM.3, T02G6.t1, Y55F3AR.2, Y65B4A.8, knl-2, snrp-40.1, sls-2.18, T28F3.5, linc-153, ZK353.3, mdt-26, K07H8.14, egl-45, ccz-1, skr-16, epg-5, nuo-1, Y51H7BR.9, mep-1, slr-2, F44E2.3, Y92H12BR.2,
rga-8, hcp-1, F55A11.11, C06A1.9, zip-2, maco-1, ntl-11, snx-1, Y18D10A.3, cox-7C, C10F3.15, 21ur-11780, T06E8.6, npp-10, 21ur-15024, F13H8.2, rad-54.L2, T24H7.6, K02D7.t1, M142.5, fbxc-23, rcq-5, hpo-12, vpr-1, F44E5.13,
denn-4, cus-2, pqn-80, elpc-1, Y40H7A.308, let-92, ZC404.1, rpl-14, C24F3.7, sur-2, dot-1.1, sls-2.7, snr-4, fzy-1, C24H12.4, Y67H2A.2, C56G7.4, T22A3.t1, got-2.2, ets-6, gss-1, cnk-1, cmk-1, M110.3, F47F6.13,
prp-40, chp-1, T06D8.17, mrpl-39, K11D2.4, lis-1, K06A4.13, ccar-1, C54E4.10, F55D12.1, T28C6.7, F56F3.t1, F14F7.6, C01B10.48, sop-2, agt-2, mir-253, Y25C1A.8, mtcu-2, F40F11.5, Y53F4B.38, mrps-18C, Y48A6C.4, zhit-1, ZK512.2,
klp-15, Y32B12B.2, flwr-1, nssp-71, Y71G12B.10, lin-15B, tag-124, rps-2, Y48G8AL.18, unc-24, nhr-64, arx-6, pabp-2, cpr-9, scpl-3, sly-1, hrg-1, C37C3.2, tbc-9, 21ur-15257, C34C12.2, C39F7.1, snrp-3, B0035.19, 21ur-13468,
C03B8.3, pqn-68, elmd-1, thoc-3, mrpl-23, plk-1, rnp-5, haf-1, 21ur-13301, snr-1, rpr-1, apb-1, lin-38, D2005.4, piit-1, F46F2.12, dnj-14, T14B1.1, F26F2.7, M117.12, kin-14, gcl-1, rbm-25, Y43F8B.2, uba-1,
Y47G6A.14, ZC412.12, pigm-1, 21ur-13673, F54D5.22, T13F2.6, Y39E4B.6, K07B1.7, his-62, K08E7.11, attf-3, slmp-1, ech-5, hpo-18, ZK783.t1, dip-2, his-68, T24H10.1, W09G3.8, stl-1, F09G8.5, rpl-3, fahd-1, ZK973.11, Y73E7A.5,
Y47D3A.14, pdhk-2, snt-2, mrps-35, T13H5.1, mig-21, R02F2.4, 21ur-9313, wve-1, C53H9.3, R06C1.10, F15B9.14, cebp-1, 21ur-12798, C01G10.10, cua-1, 21ur-10890, snap-1, swsn-7, sta-1, fkh-7, F13H10.11, fat-3, chmp-7, ran-5,
C50H2.16, T05A12.4, chk-1, eif-1, Y43F8C.22, scc-2, T05A12.3, klp-16, npr-23, 21ur-8158, F49C12.9, F59A2.7, K04C2.2, nola-3, 21ur-5640, sars-1, npp-5, dib-1, him-10, dnbp-1, ndub-3, F10E7.5, T01G1.2, Y11D7A.10, lmn-1,
Y48B6A.23, 21ur-12960, B0228.t1, C46F11.8, mrpl-9, cav-2, cogc-4, pak-2, Y37E11AM.2, C47G2.4, lsy-13, ptl-1, anr-3, ttc-4, epg-4, Y108G3AL.10, tbc-18, mogs-1, osgn-1, ZC455.t1, spr-2, fbxa-128, prp-4, praf-3, F13H6.15,
otub-2, Y71G12B.37, ced-7, rpl-10a, kbrl-1, Y39G8B.2, T03F7.14, VF15C11L.1, D1065.6, scpl-4, rpl-37A, F08G12.3, ahcy-1, gna-1, Y37A1B.336, stau-1, Y73F8A.5, swsn-1, mif-4, C15F1.15, F54D8.6, copa-1, 21ur-5594, swsn-9, R07H5.16,
C14B9.10, atg-16.2, F58B3.6, rps-3, fmo-5, ZK593.14, F26D11.13, mir-2218.2, T10B9.12, apm-3, lido-13, Y55F3BR.t1, WBGene00021803, C02B10.4, zip-4, F59A3.7, sluh-7, dxbp-1, B0280.21, F44E7.5, C08H9.16, K04C2.11, mbd-2, F19B10.13, Y17G7B.25,
lsd-1, mrps-31, Y38A10A.10, fkb-6, D2021.6, scc-3, mrt-2, pas-4, nubp-1, C04A11.t1, crld-1, acl-6, rbg-1, ostf-4, C03A3.1, Y119D3B.12, F52C12.2, dhs-13, 21ur-7899, mig-5, col-72, T04F8.2, gcy-33, B0511.12, lem-4,
gei-14, lntl-1, ric-7, zipt-11, C39F7.7, wwp-1, spd-2, spr-1, klp-7, F17C11.24, T22A3.11, T10B11.6, F32D8.14, C28G1.9, R12E2.18, aatf-1, urm-1, Y4C6B.7, T01C3.2, K08H2.3, lpd-2, F25G6.9, ppk-3, Y69A2AR.t2, eri-9,
F44E5.7, let-49, sike-1, Y22D7AL.17, rpl-7A, rpl-23, Y67A10A.14, H06I04.8, Y22D7AL.t4, eif-3.E, F42A10.t1, rab-1, ZK1320.9, nhr-40, hsp-90, sds-22, Y39A1A.21, F38B7.15, nhr-48, ZK678.t1, T28D9.1, F23F1.5, R02F2.1, aagr-3, cnnm-2,
csn-1, gid-7, sqv-4, spo-11, dif-1, ragc-1, islo-1, Y50D4A.1, prel-1, 21ur-11713, gldi-1, mrpl-20, ZK686.2, F08D12.12, tofu-6, ntl-4, T16G1.18, prp-18, supr-1, K07C10.t1, pold-1, sel-2, F19F10.11, F09E10.10, Y59A8B.37,
xbp-1, F37A8.5, C53C7.t1, lig-4, C01G10.9, T04D3.5, ckb-4, Y37F4.6, tag-296, R03H10.6, arp-1, AH10.2, tmbi-4, elpc-2, prp-17, arid-1, F58D5.t1, mrps-24, C05C10.3, 21ur-4913, W03H9.2, Y69A2AR.41, F44E2.8, Y48G1A.7, 21ur-8491,
Y38A10A.8, F35H8.10, K04F10.7, sftb-1, aipl-1, VW02B12L.t1, vps-4, F20D1.15, 21ur-3824, ZK265.10, aldo-1, Y92H12A.5, E01A2.9, tgn-38, cgp-1, F17C11.4, sec-8, B0334.12, B0412.7, toc-1, exoc-8, T27E9.2, thoc-2, 21ur-6681, his-4,
21ur-366, F26A3.7, D1007.22, bir-2, Y39E4B.10, snr-2, spn-4, col-38, tomm-70, F33C8.9, B0495.5, C18D11.3, pis-1, ints-3, C18A3.12, wdr-46, lid-1, ztf-3, thoc-7, ham-3, F57G12.6, bra-2, dnj-29, agl-1, rbbp-5,
C14A11.5, sucl-1, aars-2, vha-13, nol-6, hxk-2, scc-1, C14F11.14, inx-12, tiar-2, Y48C3A.20, Y71H2AM.3, mir-56, Y37E3.27, T01H3.7, him-17, Y41C4A.32, ZK1127.5, glo-4, Y53C12A.3, 21ur-97, cox-4, ZK899.t1, K04F10.3, syf-3,
K10H10.11, phf-10, Y57G11C.1135, 21ur-9319, pigb-1, nuo-3, clp-9, R53.11, 21ur-3402, C09G5.7, ints-11, T23F11.10, pafo-1, F35G12.7, Y41C4A.11, 21ur-592, gen-1, cdk-9, bag-1, pgph-3, F13D11.13, ifg-1, nrde-2, ccd-5, pole-4,
nuaf-7, C53C7.t2, ufd-2, mel-26, F44E7.9, K07A1.15, cpsf-1, 21ur-10474, zipt-7.2, natc-1, T18D3.6, C53D6.6, F26D11.16, madf-8, F26F4.8, ZK1290.5, 21ur-4553, 21ur-15588, Y57G11C.36, elb-1, C46C2.8, Y105C5B.19, C05G6.t1, ZK994.t2, polk-1,
C14B9.t2, 21ur-2237, fbxa-13, F46E10.15, ZK792.10, Y53F4B.11, sacm-1L, fubl-3, F54C9.17, 21ur-3653, F54F2.13, eif-3.D, abcf-1, B0457.2, pifk-1B, F57C9.4, ZK563.8, bub-3, C33G3.12, mcd-1, F54A3.6, luc-7L3, R186.8, acdh-13, dhs-11,
R06F6.8, 21ur-12658, mcm-5, F13G3.6, Y50D4A.5, dyf-3, alh-9, hex-3, sel-9, ect-2, dph-3, Y48A6B.3, set-21, eri-3, rad-54.L, C03A3.7, rps-20, rnf-121, cars-2, Y53H1A.2, pycr-4, coa-4, ska-3, 21ur-10710, 21ur-11589,
eif-2Bepsilon, marc-6, 21ur-13808, hmg-6, rps-6, ctg-1, atp-1, arx-5, fipp-1, dagl-2, epg-7, F10D7.5, npp-14, ddx-23, C51F7.4, rpt-3, K07A9.5, fkb-7, T10B5.4, acc-4, pals-22, cup-2, F22G12.4, cdk-8, 21ur-3995,
B0393.12, sek-3, K08D10.13, tiar-1, mir-354, 21ur-12859, lin-5, let-268, M02D8.3, let-607, asd-1, dpy-18, coq-5, C43G2.25, mev-1, gly-7, D1069.3, vps-20, WBGene00195249, F59B10.7, tyr-3, ccdc-47, uggt-1, C53A5.13, rae-1,
unc-60, B0511.17, rps-10, C47E12.2, 21ur-6651, hsp-6, B0361.11, dpm-3, F10E9.7, tsn-1, T11G6.2, cyn-11, sea-2, cla-1, Y54E10BR.2, smg-2, abtm-1, cdk-7, F53F8.5, twk-2, C56A3.4, mir-1831, linc-2, K07A1.19, 21ur-2674,
F11A10.9, zhit-3, ztf-9, C52E4.7, pas-7, impt-1, K02G10.9, unc-50, C05B10.19, B0303.7, cdgs-1, jmjc-1, rom-5, Y53C12B.8, mvb-12, C45G9.11, tag-281, R12E2.13, T24G10.2, F34D10.3, phb-1, grp-1, R06A10.4, tasp-1, nsun-5,
drr-2, lit-1, B0272.3, paqr-1, sre-1, rpoa-2, 21ur-12119, vps-51, C41C4.9, T26C11.4, T23G11.11, nurf-1, rpb-10, Y82E9BR.30, cec-3, F48A11.4, C56A3.5, T20B12.12, ZK1010.10, C25D7.18, dpl-1, vha-15, F38H4.16, let-630, C47D12.2,
ric-3, sod-2, nars-1, rps-13, smy-2, F15G9.t2, wshc-2, C32D5.8, C02B8.6, ZK484.9, C07E3.9, C17E4.18, rcor-1, acaa-2, enu-3.1, bath-40, E01G4.7, F25D7.6, W04D2.4, 21ur-10250, cct-2, pcaf-1, linc-81, sec-16A.2, M02F4.t1,
sec-3, ooc-3, scpr-1, rpb-7, dnj-15, Y39E4B.5, cnt-1, rps-15A, 21ur-5867, Y39C12A.9, Y23H5B.7, klp-11, mrp-2, atg-16.1, vps-35, Y62E10A.13, kbp-4, hpo-8, vab-10, kbp-1, ZK287.12, spig-16, stc-1, C26B2.12, rps-17,
cox-6C, kars-1, knl-3, K04G7.1, eat-16, mcm-6, C35B8.6, C34G6.13, 21ur-3359, C36A4.12, Y111B2A.33, gpr-1, hda-1, Y45G12B.2, 21ur-14704, acdh-9, Y39B6A.43, F58A4.6, act-4, Y67D2.5, T28D9.13, taf-6.2, nmt-1, kup-1, W08F4.3,
pas-1, K11H3.9, rps-11, strm-1, rfc-4, rplp-0, rps-4, rpn-5, hrpk-1, asd-2, hlh-30, snu-13, mau-2, gcc-1, C06G1.t1, C06B3.6, B0336.12, csa-1, cic-1, vps-72, D1086.3, rps-5, F54E7.11, cmd-1, W02D3.4,
dap-1, cebp-2, 21ur-2072, lbp-6, Y51H7BR.t1, ess-2, F30H5.4, H14A12.3, F13H10.8, ddb-1, rbf-1, F10C1.18, ubc-3, mir-54, istr-1, ZC412.13, 21ur-12913, Y48B6A.21, viln-1, R10E4.1, F56A8.3, 21ur-14810, eor-2, C07H6.9, rde-10,
sas-7, R07H5.12, gst-9, madf-6, 21ur-5389, ptr-15, dnj-11, epg-8, lec-4, F20H11.4, ZC328.5, F10C1.17, mog-3, C08B6.8, dars-1, K08E5.7, C01B10.9, hars-1, smu-1, pqn-71, M03C11.3, rpl-28, eri-5, pcm-1, bmy-1,
ceh-100, T01H3.3, cyn-3, T10D4.6, vha-19, fbxb-85, plc-4, ddx-19, lcmt-1, Y4C6B.t1, T28F2.2, Y73B6BL.29, Y106G6D.5, linc-8, rpl-26, smc-6, nse-4, ndab-2, rps-7, smn-1, glrx-10, 21ur-11261, C17H12.2, aakg-5, K01G5.10,
T22C1.12, glel-1, F54D5.5, copb-2, sap-140, Y15E3A.8, R08D7.4, phf-14, mdh-2, wago-4, bir-1, gyf-1, Y37E3.20, Y66D12A.21, F29D10.6, Y44E3A.1, arp-11, Y17G7B.24, mir-2213, F10E9.4, Y54G2A.18, T04C12.18, fbxb-58, eor-1, slrp-1,
fcd-2, F35G2.3, Y71G12A.4, eif-2Balpha, enu-3.2, 21ur-12138, F55A11.10, K08E7.t1, wdr-20, rbm-26, F57H12.10, tmem-132, W07E6.5, pfd-6, C46C2.12, dnj-10, Y53C12A.11, tmem-107, F44B9.11, Y55F3BR.15, row-1, rplp-2.2, M79.15, F36A2.7, pde-6,
C26D10.4, zyg-8, H14A12.8, F10E9.5, F22F7.7, C25F6.1, R13A5.16, C31E10.5, C03A3.2, wdfy-2, eel-1, C07H6.2, ZK154.5, R05F9.9, R07E5.17, C06A12.18, ilkp-1, dock-11, sec-15, F33A8.11, F54D11.4, F17H10.1, ept-1, prp-9, sftb-6,
bath-39, Y45F10D.7, sam-4, rpt-6, abcf-2, gldr-2, vps-37, rnp-6, sftb-2, F40B5.2, ulp-2, 21ur-6279, C24H10.2, 21ur-15099, inf-1, eif-1.A, atf-6, C27H6.5, tom-1, Y38E10A.t1, pmlr-1, gld-3, cash-1, T21C9.16, ima-1,
W08E12.7, col-3, B0212.t1, F37H8.6, F54H12.9, lsm-1, Y24D9A.10, nuo-2, pelo-1, mrps-15, linc-143, znf-207, 21ur-6510, fbxa-97, D1046.2, bath-38, ppm-1.D, Y61A9LA.10, pptr-2, lpd-6, Y65B4BR.10, rpl-36, C41C4.14, F20G2.7, nhr-142,
21ur-3019, sup-5, K04C2.10, F01F1.16, atp-3, ceh-93, 21ur-10205, pbrm-1, Y44A6C.4, D1046.6, idha-1, eif-3.B, mma-1, hmg-1.2, polq-1, W03C9.11, ZK899.10, R07E4.3, paqr-2, npp-8, idhb-1, T26E3.4, hmg-11, ZK512.8, rpl-35,
smap-1, Y47H9C.8, sdhb-1, cls-3, cee-1, F32H2.10, rod-1, sec-61.B, Y49F6B.8, imb-2, C27A2.10, ZK783.8, rps-26, tbc-1, ify-1, rpl-17, Y57G11C.3, mec-6, prx-19, usp-48, sfxn-1.2, pbs-3, F59A7.8, ubc-21, T04D3.t4
